Disease: tooth agenesis, selective, 8
Species: Homo sapiens
Database: GenCC gene-disease validity submissions
Identifier: MONDO:0014901

Genes (1):
- WNT10B (Wnt family member 10B): moderate (autosomal dominant, Ambry Genetics); limited (autosomal dominant, Labcorp Genetics (formerly Invitae)) PMID:24574680 PMID:27321946; strong (autosomal dominant, PanelApp Australia) PMID:20635353 PMID:24211389
